GO term: autophagosome membrane
Species: Danio rerio
Database: Gene Ontology annotations
Description: The lipid bilayer surrounding an autophagosome, a double-membrane-bounded vesicle in which endogenous cellular material is sequestered.
Identifier: GO:0000421
Synonyms: autophagic vacuole membrane
Parent terms: is a vacuolar membrane; part of autophagosome
Aspect: cellular component
Evidence codes: IBA biological aspect of ancestor; IEA electronic annotation; ISS sequence or structural similarity

Genes annotated directly (3):
- tecpr1a (tectonin beta-propeller repeat containing 1a): is active in, IBA | located in, IEA
- wdr81 (WD repeat domain 81): located in, ISS; IEA
- jmy (junction mediating and regulatory protein, p53 cofactor): located in, ISS; IEA

Genes annotated directly: is active in, IBA (4):
gabarapa stx17 tex264b ykt6

Genes annotated directly: located in, IEA (6):
atg16l1, atp6ap2, snap29, sting1, tm9sf1, tmem150b
